# protein-containing complex (GO:0032991) (part 2 of 2)

Organism: Homo sapiens
Source: miEAA, GO Annotations indirect mature

microRNAs, continued:
hsa-miR-4731-5p, hsa-miR-4732-3p, hsa-miR-4732-5p, hsa-miR-4733-3p, hsa-miR-4733-5p, hsa-miR-4735-3p, hsa-miR-4735-5p, hsa-miR-4736, hsa-miR-4737, hsa-miR-4738-3p, hsa-miR-4738-5p, hsa-miR-4739, hsa-miR-4740-3p, hsa-miR-4740-5p, hsa-miR-4741, hsa-miR-4742-3p, hsa-miR-4742-5p, hsa-miR-4743-3p, hsa-miR-4743-5p, hsa-miR-4744, hsa-miR-4745-3p, hsa-miR-4745-5p, hsa-miR-4746-3p, hsa-miR-4746-5p, hsa-miR-4747-3p,
hsa-miR-4747-5p, hsa-miR-4748, hsa-miR-4749-3p, hsa-miR-4749-5p, hsa-miR-4750-3p, hsa-miR-4751, hsa-miR-4752, hsa-miR-4753-3p, hsa-miR-4753-5p, hsa-miR-4755-3p, hsa-miR-4755-5p, hsa-miR-4756-3p, hsa-miR-4756-5p, hsa-miR-4757-3p, hsa-miR-4757-5p, hsa-miR-4758-5p, hsa-miR-4759, hsa-miR-4760-3p, hsa-miR-4761-3p, hsa-miR-4761-5p, hsa-miR-4762-3p, hsa-miR-4762-5p, hsa-miR-4763-3p, hsa-miR-4764-5p, hsa-miR-4765,
hsa-miR-4766-3p, hsa-miR-4766-5p, hsa-miR-4767, hsa-miR-4768-3p, hsa-miR-4768-5p, hsa-miR-4769-3p, hsa-miR-4769-5p, hsa-miR-4770, hsa-miR-4771, hsa-miR-4772-3p, hsa-miR-4772-5p, hsa-miR-4773, hsa-miR-4774-3p, hsa-miR-4774-5p, hsa-miR-4775, hsa-miR-4776-3p, hsa-miR-4776-5p, hsa-miR-4777-3p, hsa-miR-4777-5p, hsa-miR-4778-3p, hsa-miR-4778-5p, hsa-miR-4779, hsa-miR-4780, hsa-miR-4781-3p, hsa-miR-4781-5p,
hsa-miR-4782-3p, hsa-miR-4782-5p, hsa-miR-4783-5p, hsa-miR-4784, hsa-miR-4786-3p, hsa-miR-4786-5p, hsa-miR-4787-5p, hsa-miR-4789-3p, hsa-miR-4789-5p, hsa-miR-4790-3p, hsa-miR-4791, hsa-miR-4793-3p, hsa-miR-4793-5p, hsa-miR-4794, hsa-miR-4795-3p, hsa-miR-4795-5p, hsa-miR-4796-3p, hsa-miR-4797-3p, hsa-miR-4797-5p, hsa-miR-4798-5p, hsa-miR-4799-3p, hsa-miR-4799-5p, hsa-miR-4800-5p, hsa-miR-4801, hsa-miR-4802-3p,
hsa-miR-4802-5p, hsa-miR-4803, hsa-miR-4804-5p, hsa-miR-483-3p, hsa-miR-483-5p, hsa-miR-484, hsa-miR-485-3p, hsa-miR-485-5p, hsa-miR-486-3p, hsa-miR-486-5p, hsa-miR-487a-3p, hsa-miR-487a-5p, hsa-miR-487b-3p, hsa-miR-487b-5p, hsa-miR-488-3p, hsa-miR-488-5p, hsa-miR-489-3p, hsa-miR-490-3p, hsa-miR-490-5p, hsa-miR-491-3p, hsa-miR-491-5p, hsa-miR-492, hsa-miR-493-3p, hsa-miR-493-5p, hsa-miR-494-3p,
hsa-miR-494-5p, hsa-miR-495-3p, hsa-miR-495-5p, hsa-miR-496, hsa-miR-497-3p, hsa-miR-497-5p, hsa-miR-498-5p, hsa-miR-4999-5p, hsa-miR-499a-3p, hsa-miR-499a-5p, hsa-miR-499b-3p, hsa-miR-499b-5p, hsa-miR-5000-3p, hsa-miR-5000-5p, hsa-miR-5001-3p, hsa-miR-5001-5p, hsa-miR-5002-3p, hsa-miR-5002-5p, hsa-miR-5003-3p, hsa-miR-5003-5p, hsa-miR-5004-3p, hsa-miR-5004-5p, hsa-miR-5006-3p, hsa-miR-5006-5p, hsa-miR-5007-3p,
hsa-miR-5007-5p, hsa-miR-5008-3p, hsa-miR-5008-5p, hsa-miR-5009-3p, hsa-miR-500a-3p, hsa-miR-500a-5p, hsa-miR-500b-3p, hsa-miR-500b-5p, hsa-miR-501-3p, hsa-miR-501-5p, hsa-miR-5010-3p, hsa-miR-5010-5p, hsa-miR-5011-3p, hsa-miR-5011-5p, hsa-miR-502-3p, hsa-miR-502-5p, hsa-miR-503-3p, hsa-miR-503-5p, hsa-miR-504-3p, hsa-miR-504-5p, hsa-miR-5047, hsa-miR-505-3p, hsa-miR-505-5p, hsa-miR-506-3p, hsa-miR-506-5p,
hsa-miR-507, hsa-miR-508-3p, hsa-miR-508-5p, hsa-miR-5087, hsa-miR-5088-3p, hsa-miR-5088-5p, hsa-miR-5089-3p, hsa-miR-5089-5p, hsa-miR-509-3-5p, hsa-miR-509-3p, hsa-miR-509-5p, hsa-miR-5090, hsa-miR-5092, hsa-miR-5093, hsa-miR-5094, hsa-miR-510-3p, hsa-miR-510-5p, hsa-miR-5100, hsa-miR-511-3p, hsa-miR-511-5p, hsa-miR-512-3p, hsa-miR-512-5p, hsa-miR-513a-3p, hsa-miR-513a-5p, hsa-miR-513b-3p,
hsa-miR-513b-5p, hsa-miR-513c-3p, hsa-miR-513c-5p, hsa-miR-514a-3p, hsa-miR-514a-5p, hsa-miR-514b-3p, hsa-miR-514b-5p, hsa-miR-515-3p, hsa-miR-515-5p, hsa-miR-516a-3p, hsa-miR-516a-5p, hsa-miR-516b-3p, hsa-miR-516b-5p, hsa-miR-517a-3p, hsa-miR-517b-3p, hsa-miR-517c-3p, hsa-miR-5186, hsa-miR-5187-3p, hsa-miR-5187-5p, hsa-miR-5188, hsa-miR-5189-3p, hsa-miR-5189-5p, hsa-miR-518a-3p, hsa-miR-518a-5p, hsa-miR-518b,
hsa-miR-518c-3p, hsa-miR-518c-5p, hsa-miR-518d-3p, hsa-miR-518d-5p, hsa-miR-518e-5p, hsa-miR-518f-3p, hsa-miR-518f-5p, hsa-miR-5190, hsa-miR-5191, hsa-miR-5192, hsa-miR-5193, hsa-miR-5194, hsa-miR-5195-3p, hsa-miR-5195-5p, hsa-miR-5196-3p, hsa-miR-5196-5p, hsa-miR-5197-3p, hsa-miR-5197-5p, hsa-miR-519a-3p, hsa-miR-519a-5p, hsa-miR-519b-3p, hsa-miR-519b-5p, hsa-miR-519c-3p, hsa-miR-519c-5p, hsa-miR-519d-3p,
hsa-miR-519d-5p, hsa-miR-519e-3p, hsa-miR-519e-5p, hsa-miR-520a-3p, hsa-miR-520a-5p, hsa-miR-520b-3p, hsa-miR-520c-3p, hsa-miR-520c-5p, hsa-miR-520d-3p, hsa-miR-520d-5p, hsa-miR-520e-3p, hsa-miR-520f-3p, hsa-miR-520f-5p, hsa-miR-520g-3p, hsa-miR-520g-5p, hsa-miR-520h, hsa-miR-521, hsa-miR-522-3p, hsa-miR-522-5p, hsa-miR-523-5p, hsa-miR-524-3p, hsa-miR-524-5p, hsa-miR-525-3p, hsa-miR-525-5p, hsa-miR-526a-5p,
hsa-miR-526b-3p, hsa-miR-526b-5p, hsa-miR-527, hsa-miR-532-3p, hsa-miR-532-5p, hsa-miR-539-3p, hsa-miR-539-5p, hsa-miR-541-3p, hsa-miR-541-5p, hsa-miR-542-3p, hsa-miR-542-5p, hsa-miR-543, hsa-miR-544a, hsa-miR-544b, hsa-miR-545-3p, hsa-miR-545-5p, hsa-miR-548a-3p, hsa-miR-548a-5p, hsa-miR-548aa, hsa-miR-548ab, hsa-miR-548ac, hsa-miR-548ad-5p, hsa-miR-548ae-3p, hsa-miR-548ae-5p, hsa-miR-548ag,
hsa-miR-548ah-3p, hsa-miR-548ah-5p, hsa-miR-548ai, hsa-miR-548aj-3p, hsa-miR-548aj-5p, hsa-miR-548ak, hsa-miR-548al, hsa-miR-548am-3p, hsa-miR-548am-5p, hsa-miR-548an, hsa-miR-548ao-3p, hsa-miR-548ao-5p, hsa-miR-548ap-3p, hsa-miR-548ap-5p, hsa-miR-548aq-3p, hsa-miR-548aq-5p, hsa-miR-548ar-3p, hsa-miR-548ar-5p, hsa-miR-548as-3p, hsa-miR-548as-5p, hsa-miR-548at-3p, hsa-miR-548at-5p, hsa-miR-548au-3p, hsa-miR-548au-5p, hsa-miR-548av-3p,
hsa-miR-548av-5p, hsa-miR-548aw, hsa-miR-548ax, hsa-miR-548ay-3p, hsa-miR-548ay-5p, hsa-miR-548az-3p, hsa-miR-548az-5p, hsa-miR-548b-3p, hsa-miR-548b-5p, hsa-miR-548ba, hsa-miR-548bb-3p, hsa-miR-548bb-5p, hsa-miR-548c-3p, hsa-miR-548c-5p, hsa-miR-548d-3p, hsa-miR-548d-5p, hsa-miR-548e-3p, hsa-miR-548e-5p, hsa-miR-548f-3p, hsa-miR-548f-5p, hsa-miR-548g-3p, hsa-miR-548g-5p, hsa-miR-548h-3p, hsa-miR-548h-5p, hsa-miR-548i,
hsa-miR-548j-3p, hsa-miR-548j-5p, hsa-miR-548k, hsa-miR-548l, hsa-miR-548m, hsa-miR-548n, hsa-miR-548o-3p, hsa-miR-548o-5p, hsa-miR-548p, hsa-miR-548q, hsa-miR-548s, hsa-miR-548t-3p, hsa-miR-548t-5p, hsa-miR-548u, hsa-miR-548v, hsa-miR-548w, hsa-miR-548x-3p, hsa-miR-548x-5p, hsa-miR-548y, hsa-miR-548z, hsa-miR-550a-3-5p, hsa-miR-550a-3p, hsa-miR-550a-5p, hsa-miR-550b-2-5p, hsa-miR-550b-3p,
hsa-miR-551b-5p, hsa-miR-552-3p, hsa-miR-552-5p, hsa-miR-554, hsa-miR-555, hsa-miR-556-3p, hsa-miR-556-5p, hsa-miR-557, hsa-miR-5571-3p, hsa-miR-5571-5p, hsa-miR-5572, hsa-miR-5579-5p, hsa-miR-558, hsa-miR-5580-3p, hsa-miR-5580-5p, hsa-miR-5581-3p, hsa-miR-5581-5p, hsa-miR-5582-3p, hsa-miR-5582-5p, hsa-miR-5583-3p, hsa-miR-5583-5p, hsa-miR-5584-3p, hsa-miR-5584-5p, hsa-miR-5585-3p, hsa-miR-5585-5p,
hsa-miR-5586-3p, hsa-miR-5586-5p, hsa-miR-5587-3p, hsa-miR-5587-5p, hsa-miR-5588-3p, hsa-miR-5588-5p, hsa-miR-5589-3p, hsa-miR-5589-5p, hsa-miR-559, hsa-miR-5590-3p, hsa-miR-5590-5p, hsa-miR-5591-3p, hsa-miR-5591-5p, hsa-miR-561-3p, hsa-miR-561-5p, hsa-miR-562, hsa-miR-563, hsa-miR-564, hsa-miR-567, hsa-miR-568, hsa-miR-5680, hsa-miR-5681a, hsa-miR-5681b, hsa-miR-5682, hsa-miR-5683,
hsa-miR-5684, hsa-miR-5685, hsa-miR-5687, hsa-miR-5688, hsa-miR-5689, hsa-miR-569, hsa-miR-5690, hsa-miR-5691, hsa-miR-5692a, hsa-miR-5692b, hsa-miR-5692c, hsa-miR-5693, hsa-miR-5694, hsa-miR-5695, hsa-miR-5696, hsa-miR-5697, hsa-miR-5698, hsa-miR-5699-3p, hsa-miR-5699-5p, hsa-miR-570-3p, hsa-miR-570-5p, hsa-miR-5700, hsa-miR-5701, hsa-miR-5702, hsa-miR-5703,
hsa-miR-5704, hsa-miR-5706, hsa-miR-5708, hsa-miR-571, hsa-miR-572, hsa-miR-573, hsa-miR-574-3p, hsa-miR-574-5p, hsa-miR-575, hsa-miR-576-3p, hsa-miR-576-5p, hsa-miR-577, hsa-miR-578, hsa-miR-5787, hsa-miR-579-3p, hsa-miR-580-3p, hsa-miR-580-5p, hsa-miR-581, hsa-miR-582-3p, hsa-miR-582-5p, hsa-miR-583, hsa-miR-584-3p, hsa-miR-584-5p, hsa-miR-585-5p, hsa-miR-586,
hsa-miR-587, hsa-miR-588, hsa-miR-589-3p, hsa-miR-589-5p, hsa-miR-590-3p, hsa-miR-590-5p, hsa-miR-591, hsa-miR-592, hsa-miR-593-3p, hsa-miR-593-5p, hsa-miR-595, hsa-miR-597-3p, hsa-miR-597-5p, hsa-miR-598-3p, hsa-miR-599, hsa-miR-600, hsa-miR-603, hsa-miR-604, hsa-miR-605-3p, hsa-miR-605-5p, hsa-miR-606, hsa-miR-6068, hsa-miR-6069, hsa-miR-607, hsa-miR-6071,
hsa-miR-6072, hsa-miR-6073, hsa-miR-6074, hsa-miR-6075, hsa-miR-6076, hsa-miR-6077, hsa-miR-6078, hsa-miR-6079, hsa-miR-608, hsa-miR-6081, hsa-miR-6083, hsa-miR-6085, hsa-miR-6086, hsa-miR-6088, hsa-miR-6089, hsa-miR-6090, hsa-miR-610, hsa-miR-612, hsa-miR-6124, hsa-miR-6125, hsa-miR-6126, hsa-miR-6127, hsa-miR-6128, hsa-miR-6129, hsa-miR-613,
hsa-miR-6130, hsa-miR-6131, hsa-miR-6132, hsa-miR-6133, hsa-miR-6134, hsa-miR-615-3p, hsa-miR-615-5p, hsa-miR-616-3p, hsa-miR-616-5p, hsa-miR-6165, hsa-miR-617, hsa-miR-618, hsa-miR-619-3p, hsa-miR-619-5p, hsa-miR-620, hsa-miR-621, hsa-miR-622, hsa-miR-623, hsa-miR-624-3p, hsa-miR-624-5p, hsa-miR-625-3p, hsa-miR-625-5p, hsa-miR-626, hsa-miR-627-3p, hsa-miR-627-5p,
hsa-miR-628-5p, hsa-miR-629-3p, hsa-miR-629-5p, hsa-miR-630, hsa-miR-631, hsa-miR-632, hsa-miR-633, hsa-miR-634, hsa-miR-635, hsa-miR-636, hsa-miR-637, hsa-miR-638, hsa-miR-639, hsa-miR-640, hsa-miR-641, hsa-miR-642a-3p, hsa-miR-642a-5p, hsa-miR-642b-3p, hsa-miR-642b-5p, hsa-miR-644a, hsa-miR-645, hsa-miR-646, hsa-miR-647, hsa-miR-648, hsa-miR-6499-3p,
hsa-miR-650, hsa-miR-6500-3p, hsa-miR-6500-5p, hsa-miR-6501-3p, hsa-miR-6501-5p, hsa-miR-6502-3p, hsa-miR-6502-5p, hsa-miR-6503-3p, hsa-miR-6503-5p, hsa-miR-6504-3p, hsa-miR-6505-3p, hsa-miR-6505-5p, hsa-miR-6506-5p, hsa-miR-6507-3p, hsa-miR-6507-5p, hsa-miR-6508-3p, hsa-miR-6508-5p, hsa-miR-6509-3p, hsa-miR-6509-5p, hsa-miR-651-3p, hsa-miR-651-5p, hsa-miR-6510-3p, hsa-miR-6510-5p, hsa-miR-6511a-3p, hsa-miR-6511a-5p,
hsa-miR-6511b-3p, hsa-miR-6511b-5p, hsa-miR-6512-3p, hsa-miR-6512-5p, hsa-miR-6513-3p, hsa-miR-6513-5p, hsa-miR-6514-3p, hsa-miR-6514-5p, hsa-miR-6515-3p, hsa-miR-6515-5p, hsa-miR-6516-3p, hsa-miR-6516-5p, hsa-miR-652-3p, hsa-miR-653-3p, hsa-miR-653-5p, hsa-miR-654-3p, hsa-miR-654-5p, hsa-miR-655-3p, hsa-miR-655-5p, hsa-miR-656-3p, hsa-miR-656-5p, hsa-miR-657, hsa-miR-658, hsa-miR-659-3p, hsa-miR-660-3p,
hsa-miR-660-5p, hsa-miR-661, hsa-miR-662, hsa-miR-663a, hsa-miR-663b, hsa-miR-664a-3p, hsa-miR-664a-5p, hsa-miR-664b-3p, hsa-miR-664b-5p, hsa-miR-665, hsa-miR-668-3p, hsa-miR-670-3p, hsa-miR-670-5p, hsa-miR-671-3p, hsa-miR-671-5p, hsa-miR-6715a-3p, hsa-miR-6715b-3p, hsa-miR-6715b-5p, hsa-miR-6716-5p, hsa-miR-6718-5p, hsa-miR-6719-3p, hsa-miR-6720-3p, hsa-miR-6720-5p, hsa-miR-6721-5p, hsa-miR-6722-3p,
hsa-miR-6722-5p, hsa-miR-6724-5p, hsa-miR-6726-5p, hsa-miR-6727-3p, hsa-miR-6728-3p, hsa-miR-6728-5p, hsa-miR-6729-3p, hsa-miR-6729-5p, hsa-miR-6730-3p, hsa-miR-6730-5p, hsa-miR-6731-5p, hsa-miR-6732-3p, hsa-miR-6732-5p, hsa-miR-6733-3p, hsa-miR-6733-5p, hsa-miR-6734-3p, hsa-miR-6734-5p, hsa-miR-6735-3p, hsa-miR-6735-5p, hsa-miR-6736-3p, hsa-miR-6736-5p, hsa-miR-6737-3p, hsa-miR-6737-5p, hsa-miR-6738-3p, hsa-miR-6738-5p,
hsa-miR-6739-3p, hsa-miR-6739-5p, hsa-miR-6740-3p, hsa-miR-6740-5p, hsa-miR-6741-3p, hsa-miR-6741-5p, hsa-miR-6742-3p, hsa-miR-6742-5p, hsa-miR-6743-5p, hsa-miR-6744-3p, hsa-miR-6744-5p, hsa-miR-6745, hsa-miR-6746-3p, hsa-miR-6746-5p, hsa-miR-6747-3p, hsa-miR-6747-5p, hsa-miR-6748-3p, hsa-miR-6748-5p, hsa-miR-6749-3p, hsa-miR-6749-5p, hsa-miR-675-3p, hsa-miR-675-5p, hsa-miR-6750-3p, hsa-miR-6750-5p, hsa-miR-6751-3p,
hsa-miR-6751-5p, hsa-miR-6752-3p, hsa-miR-6752-5p, hsa-miR-6753-3p, hsa-miR-6753-5p, hsa-miR-6754-3p, hsa-miR-6754-5p, hsa-miR-6755-3p, hsa-miR-6755-5p, hsa-miR-6756-3p, hsa-miR-6756-5p, hsa-miR-6757-3p, hsa-miR-6757-5p, hsa-miR-6758-3p, hsa-miR-6758-5p, hsa-miR-6759-3p, hsa-miR-6759-5p, hsa-miR-676-5p, hsa-miR-6760-3p, hsa-miR-6760-5p, hsa-miR-6761-5p, hsa-miR-6762-3p, hsa-miR-6762-5p, hsa-miR-6763-3p, hsa-miR-6763-5p,
hsa-miR-6764-3p, hsa-miR-6764-5p, hsa-miR-6765-3p, hsa-miR-6765-5p, hsa-miR-6766-3p, hsa-miR-6766-5p, hsa-miR-6767-3p, hsa-miR-6768-3p, hsa-miR-6768-5p, hsa-miR-6769a-3p, hsa-miR-6769a-5p, hsa-miR-6769b-3p, hsa-miR-6769b-5p, hsa-miR-6770-3p, hsa-miR-6770-5p, hsa-miR-6771-3p, hsa-miR-6771-5p, hsa-miR-6772-3p, hsa-miR-6772-5p, hsa-miR-6773-3p, hsa-miR-6773-5p, hsa-miR-6774-5p, hsa-miR-6775-3p, hsa-miR-6775-5p, hsa-miR-6776-3p,
hsa-miR-6776-5p, hsa-miR-6777-3p, hsa-miR-6777-5p, hsa-miR-6778-3p, hsa-miR-6778-5p, hsa-miR-6779-3p, hsa-miR-6779-5p, hsa-miR-6780a-3p, hsa-miR-6780a-5p, hsa-miR-6780b-3p, hsa-miR-6780b-5p, hsa-miR-6781-3p, hsa-miR-6781-5p, hsa-miR-6782-3p, hsa-miR-6782-5p, hsa-miR-6783-3p, hsa-miR-6783-5p, hsa-miR-6784-5p, hsa-miR-6785-3p, hsa-miR-6785-5p, hsa-miR-6786-3p, hsa-miR-6786-5p, hsa-miR-6787-3p, hsa-miR-6787-5p, hsa-miR-6788-3p,
hsa-miR-6788-5p, hsa-miR-6789-3p, hsa-miR-6789-5p, hsa-miR-6790-3p, hsa-miR-6790-5p, hsa-miR-6791-3p, hsa-miR-6791-5p, hsa-miR-6792-3p, hsa-miR-6792-5p, hsa-miR-6793-3p, hsa-miR-6793-5p, hsa-miR-6794-3p, hsa-miR-6794-5p, hsa-miR-6795-3p, hsa-miR-6795-5p, hsa-miR-6796-3p, hsa-miR-6796-5p, hsa-miR-6797-3p, hsa-miR-6797-5p, hsa-miR-6798-3p, hsa-miR-6798-5p, hsa-miR-6799-3p, hsa-miR-6799-5p, hsa-miR-6800-3p, hsa-miR-6800-5p,
hsa-miR-6801-3p, hsa-miR-6801-5p, hsa-miR-6802-3p, hsa-miR-6802-5p, hsa-miR-6803-3p, hsa-miR-6803-5p, hsa-miR-6804-3p, hsa-miR-6804-5p, hsa-miR-6805-3p, hsa-miR-6805-5p, hsa-miR-6806-3p, hsa-miR-6806-5p, hsa-miR-6807-3p, hsa-miR-6807-5p, hsa-miR-6808-3p, hsa-miR-6808-5p, hsa-miR-6809-3p, hsa-miR-6809-5p, hsa-miR-6810-3p, hsa-miR-6810-5p, hsa-miR-6811-3p, hsa-miR-6811-5p, hsa-miR-6812-5p, hsa-miR-6813-3p, hsa-miR-6813-5p,
hsa-miR-6814-3p, hsa-miR-6814-5p, hsa-miR-6815-3p, hsa-miR-6815-5p, hsa-miR-6816-3p, hsa-miR-6816-5p, hsa-miR-6817-3p, hsa-miR-6817-5p, hsa-miR-6818-3p, hsa-miR-6818-5p, hsa-miR-6819-3p, hsa-miR-6819-5p, hsa-miR-6820-3p, hsa-miR-6820-5p, hsa-miR-6821-3p, hsa-miR-6821-5p, hsa-miR-6822-3p, hsa-miR-6822-5p, hsa-miR-6823-3p, hsa-miR-6823-5p, hsa-miR-6824-3p, hsa-miR-6824-5p, hsa-miR-6825-5p, hsa-miR-6826-3p, hsa-miR-6826-5p,
hsa-miR-6827-3p, hsa-miR-6827-5p, hsa-miR-6828-3p, hsa-miR-6828-5p, hsa-miR-6829-3p, hsa-miR-6829-5p, hsa-miR-6830-3p, hsa-miR-6830-5p, hsa-miR-6831-3p, hsa-miR-6831-5p, hsa-miR-6832-3p, hsa-miR-6832-5p, hsa-miR-6833-3p, hsa-miR-6833-5p, hsa-miR-6834-3p, hsa-miR-6834-5p, hsa-miR-6835-3p, hsa-miR-6835-5p, hsa-miR-6836-3p, hsa-miR-6836-5p, hsa-miR-6837-3p, hsa-miR-6837-5p, hsa-miR-6838-5p, hsa-miR-6839-3p, hsa-miR-6839-5p,
hsa-miR-6840-3p, hsa-miR-6841-3p, hsa-miR-6841-5p, hsa-miR-6842-3p, hsa-miR-6842-5p, hsa-miR-6844, hsa-miR-6845-3p, hsa-miR-6845-5p, hsa-miR-6846-3p, hsa-miR-6846-5p, hsa-miR-6847-3p, hsa-miR-6847-5p, hsa-miR-6848-5p, hsa-miR-6849-3p, hsa-miR-6849-5p, hsa-miR-6851-3p, hsa-miR-6851-5p, hsa-miR-6852-3p, hsa-miR-6852-5p, hsa-miR-6853-3p, hsa-miR-6853-5p, hsa-miR-6854-5p, hsa-miR-6855-3p, hsa-miR-6855-5p, hsa-miR-6856-3p,
hsa-miR-6856-5p, hsa-miR-6857-3p, hsa-miR-6857-5p, hsa-miR-6858-3p, hsa-miR-6858-5p, hsa-miR-6859-3p, hsa-miR-6859-5p, hsa-miR-6860, hsa-miR-6861-5p, hsa-miR-6862-5p, hsa-miR-6864-3p, hsa-miR-6864-5p, hsa-miR-6865-3p, hsa-miR-6865-5p, hsa-miR-6866-3p, hsa-miR-6866-5p, hsa-miR-6867-3p, hsa-miR-6867-5p, hsa-miR-6868-3p, hsa-miR-6868-5p, hsa-miR-6869-5p, hsa-miR-6870-3p, hsa-miR-6870-5p, hsa-miR-6871-3p, hsa-miR-6871-5p,
hsa-miR-6872-3p, hsa-miR-6872-5p, hsa-miR-6873-3p, hsa-miR-6873-5p, hsa-miR-6874-3p, hsa-miR-6874-5p, hsa-miR-6875-3p, hsa-miR-6875-5p, hsa-miR-6876-3p, hsa-miR-6876-5p, hsa-miR-6877-3p, hsa-miR-6877-5p, hsa-miR-6878-3p, hsa-miR-6878-5p, hsa-miR-6879-3p, hsa-miR-6879-5p, hsa-miR-6880-3p, hsa-miR-6880-5p, hsa-miR-6881-3p, hsa-miR-6881-5p, hsa-miR-6882-3p, hsa-miR-6882-5p, hsa-miR-6883-5p, hsa-miR-6884-3p, hsa-miR-6884-5p,
hsa-miR-6885-3p, hsa-miR-6885-5p, hsa-miR-6886-3p, hsa-miR-6887-3p, hsa-miR-6887-5p, hsa-miR-6888-3p, hsa-miR-6888-5p, hsa-miR-6889-3p, hsa-miR-6889-5p, hsa-miR-6890-3p, hsa-miR-6890-5p, hsa-miR-6891-3p, hsa-miR-6891-5p, hsa-miR-6892-3p, hsa-miR-6892-5p, hsa-miR-6893-3p, hsa-miR-6893-5p, hsa-miR-6894-3p, hsa-miR-6894-5p, hsa-miR-6895-3p, hsa-miR-6895-5p, hsa-miR-7-1-3p, hsa-miR-7-2-3p, hsa-miR-7-5p, hsa-miR-708-3p,
hsa-miR-708-5p, hsa-miR-7106-3p, hsa-miR-7106-5p, hsa-miR-7107-3p, hsa-miR-7107-5p, hsa-miR-7108-3p, hsa-miR-7108-5p, hsa-miR-7109-3p, hsa-miR-7109-5p, hsa-miR-711, hsa-miR-7110-3p, hsa-miR-7110-5p, hsa-miR-7111-3p, hsa-miR-7111-5p, hsa-miR-7112-3p, hsa-miR-7112-5p, hsa-miR-7113-3p, hsa-miR-7113-5p, hsa-miR-7114-3p, hsa-miR-7114-5p, hsa-miR-7150, hsa-miR-7151-3p, hsa-miR-7151-5p, hsa-miR-7152-3p, hsa-miR-7152-5p,
hsa-miR-7153-3p, hsa-miR-7153-5p, hsa-miR-7154-3p, hsa-miR-7154-5p, hsa-miR-7155-3p, hsa-miR-7155-5p, hsa-miR-7156-3p, hsa-miR-7156-5p, hsa-miR-7157-3p, hsa-miR-7157-5p, hsa-miR-7158-3p, hsa-miR-7158-5p, hsa-miR-7159-3p, hsa-miR-7159-5p, hsa-miR-7160-3p, hsa-miR-7160-5p, hsa-miR-7161-3p, hsa-miR-7161-5p, hsa-miR-7162-3p, hsa-miR-7162-5p, hsa-miR-744-3p, hsa-miR-744-5p, hsa-miR-7515, hsa-miR-758-3p, hsa-miR-758-5p,
hsa-miR-759, hsa-miR-760, hsa-miR-761, hsa-miR-762, hsa-miR-764, hsa-miR-765, hsa-miR-766-3p, hsa-miR-766-5p, hsa-miR-767-3p, hsa-miR-767-5p, hsa-miR-769-3p, hsa-miR-769-5p, hsa-miR-770-5p, hsa-miR-7702, hsa-miR-7703, hsa-miR-7704, hsa-miR-7705, hsa-miR-7843-3p, hsa-miR-7843-5p, hsa-miR-7844-5p, hsa-miR-7845-5p, hsa-miR-7847-3p, hsa-miR-7848-3p, hsa-miR-7849-3p, hsa-miR-7850-5p,
hsa-miR-7851-3p, hsa-miR-7852-3p, hsa-miR-7853-5p, hsa-miR-7854-3p, hsa-miR-7855-5p, hsa-miR-7856-5p, hsa-miR-7973, hsa-miR-7974, hsa-miR-7975, hsa-miR-7976, hsa-miR-7977, hsa-miR-7978, hsa-miR-802, hsa-miR-8052, hsa-miR-8053, hsa-miR-8054, hsa-miR-8055, hsa-miR-8056, hsa-miR-8057, hsa-miR-8059, hsa-miR-8060, hsa-miR-8062, hsa-miR-8063, hsa-miR-8064, hsa-miR-8065,
hsa-miR-8066, hsa-miR-8067, hsa-miR-8068, hsa-miR-8069, hsa-miR-8070, hsa-miR-8071, hsa-miR-8073, hsa-miR-8074, hsa-miR-8075, hsa-miR-8077, hsa-miR-8078, hsa-miR-8079, hsa-miR-8081, hsa-miR-8082, hsa-miR-8083, hsa-miR-8084, hsa-miR-8085, hsa-miR-8087, hsa-miR-8089, hsa-miR-8485, hsa-miR-873-3p, hsa-miR-873-5p, hsa-miR-874-3p, hsa-miR-874-5p, hsa-miR-875-3p,
hsa-miR-875-5p, hsa-miR-876-3p, hsa-miR-876-5p, hsa-miR-877-3p, hsa-miR-877-5p, hsa-miR-885-3p, hsa-miR-885-5p, hsa-miR-887-3p, hsa-miR-887-5p, hsa-miR-888-3p, hsa-miR-889-3p, hsa-miR-889-5p, hsa-miR-890, hsa-miR-891a-3p, hsa-miR-891b, hsa-miR-892a, hsa-miR-892b, hsa-miR-892c-3p, hsa-miR-892c-5p, hsa-miR-9-3p, hsa-miR-9-5p, hsa-miR-920, hsa-miR-921, hsa-miR-922, hsa-miR-924,
hsa-miR-92a-1-5p, hsa-miR-92a-2-5p, hsa-miR-92a-3p, hsa-miR-92b-3p, hsa-miR-92b-5p, hsa-miR-93-3p, hsa-miR-93-5p, hsa-miR-933, hsa-miR-935, hsa-miR-936, hsa-miR-937-5p, hsa-miR-938, hsa-miR-939-3p, hsa-miR-939-5p, hsa-miR-940, hsa-miR-941, hsa-miR-942-3p, hsa-miR-942-5p, hsa-miR-943, hsa-miR-944, hsa-miR-95-3p, hsa-miR-95-5p, hsa-miR-9500, hsa-miR-96-3p, hsa-miR-96-5p,
hsa-miR-98-3p, hsa-miR-98-5p, hsa-miR-99a-3p, hsa-miR-99a-5p, hsa-miR-99b-3p, hsa-miR-99b-5p
